Gene set: negative regulation of developmental growth (GO:0048640)
Species: Caenorhabditis elegans
Database: WormEnrichr library GO Biological Process 2018
Set type: genes annotated to a Gene Ontology biological process

Genes (18):
rpm-1, unc-119, rig-6, sor-3, lon-3, lon-2, glo-4, png-1, lon-8, gcy-12, clec-38, ppm-2, egl-4, odr-1, sop-2, lon-1, daf-16, fsn-1
